VPS13A (Homo sapiens): relations recorded in MSigDB transcription factor motif sets

VPS13A has its expression controlled by MYB; MYC; MYOD1; TCF3.